EGR3 (early growth response 3)
Homo sapiens, ChEA3 tissue library, liver

Content: genes co-expressed with the factor in samples of this tissue

Co-expressed genes (300):
NR4A1, EGR1, FOSB, AC018755.18, IGHJ2, RAB44, CD83, RELT, IGHJ1, RPH3A, RNASE3, LILRB2, NR4A3, MPEG1, BPI, SIGLEC16, CCL3L3, IGHJ3, IL17RA, TNF, EGR2, RNASE2, EGR4, TLR2, C5AR1,
SIGLEC11, IGKJ5, LILRA2, MMP25, IRAK3, LILRA5, FMNL1, GPR84, RP11-727F15.14, AGAP2, SPI1, NLRP3, IGHV3-54, IRS2, IL1B, LTF, CR1, OSM, MYADM, MMP9, OR2B11, NFAM1, KLF2, IGHV3-72, IGKJ3,
WAS, IGHA2, LILRA6, IGHV3OR16-9, HK3, ELANE, RP1-229K20.5, DOK3, AZU1, DEFA1B, APOBR, IGHV3-71, CEBPE, SIGLEC9, PRTN3, ZC3H12A, ITPRIP, OTUD1, HCAR2, DEFA1, PRRT4, TNFAIP3, SLC11A1, CTSG, DEFA3,
PGLYRP1, IGKJ4, MPO, CH17-60O17.7, MLNR, SIGLEC10, IGHJ3P, MMP19, CA1, ADGRG3, LILRB3, TNFRSF13B, RP11-1166P10.8, OSCAR, VENTX, SH3BP5, FUT4, TSC22D2, SLC8A1, RETN, IGHV3-7, DEFA4, PLK3, PRAM1, NTNG2,
IGHG2, IGHJ4, MTCYBP22, NCF1, NCF1B, MXD1, SLC38A9, PDE4B, PEAK3, MMP8, CFAP144P2, GABARAPL1, CEBPB, ITGAD, IGKJ1, RP11-211G3.2, ROCK1, HCK, PZP2P, BAG3, CLEC17A, IL1R2, GPR132, ITGAX, TMEM52B,
IGHV3-19, ADGRF5, RP11-229P13.27, PRSS51, FCAR, IGHA1, CD163, FPR2, PTEN, IGKJ2, NR4A2, TAMALIN, PIK3R6, TREM1, KLF4, ZBTB32, PPP1R9B, CA3, CPEB2, RP11-467J12.4, SCIMP, HRH2, R3HDM2, ITGA9, FPR1,
SEC16B, SPATA20P1, ZNF267, GHRL, KIAA0040, ZRANB1, LILRB1, CEACAM4, OR2C3, SMIM2, CFP, SSPN, LRRC77P, F8A2, RP11-848G14.2, MOSMO, CTD-3088G3.8, MT1CP, DPPA2P4, AC009120.3, RP11-69H7.2, HAPSTR1, EAF1, UBXN8, FBXL14,
AL365273.1, LDB2, SIGLEC22P, RFLNB, RP11-1305N21.3, HMGB3P20, RP11-497H16.7, ITGAM, CD101, LMOD2, SCAMP1, C5orf67, CC2D2B, C10orf55, ABCB1, LMAN1L, IGLV3-6, PPIEL, FAM91A1, CD33, IGHV3-35, ESRRAP2, HNRNPA1P62, CCPG1, IGHJ2P,
TMEM26, RP11-303G3.6, BTG1P1, ZP3RP, RP11-369J21.13, CSF1R, RP11-236F9.2, KCNQ1, RP11-403P17.5, AC004840.8, PLEKHO2, XXBAC-BPG181B23.6, ADAD2, CR848007.2, C1QTNF9B, TMEM200C, RP4-777O23.3, AC004381.8, NCF4, IL6, LLNLF-173C4.2, ANTXRL, BMS1P3, CLCP1, FAM157A,
OR5AK2, LDHAL6B, GOLGA8M, MT1X, OR2A1, IGSF5, LRRC7, DAAM2, CATSPERZ, NFATC3, RP11-119D9.4, AC005779.2, ATOSA, HCG22, RP11-266K4.1, CCDC179, HMGN2P28, SEC22B, GLUD1P6, XX-FW81066F1.2, SH3BP1, TEX12, RP11-128B16.5, PSMB3P2, HCG27,
MRPL35P3, TRGV1, IGLV8-61, YTHDF3, OR10J7P, FAM25A, SMAD1, IGHV3-23, RP11-10G12.2, RPL23AP34, GPR79P, RP11-6B6.3, SPINK7, RP11-50E11.2, IDI2, BP-2171C21.2, PGBD4P3, RP11-84A14.6, HSFY2, API5P2, OR10J8P, TSSK1B, RP11-382B18.5, PLAUR, IMPA1P1,
RP11-403I13.4, RP11-157L3.6, TRGV2, CLDN34, PSPC1P1, MEFV, RP11-403I13.9, CYBB, RP11-702H23.2, CLCA4, PPP1R2, RP11-697N18.3, CTC-312O10.2, RP11-123K3.4, BMS1P21, CD48, RP11-342A23.1, AC007228.8, PCBP2P1, RP11-353N4.5, AC010091.1, SLC6A21P, AC073135.8, CICP6, RSU1P3
